# RPL30

Organism: Homo sapiens
Source: Enrichr library BioPlex 2017
Set type: proteins that physically interact with the named protein or belong to its complex
Resource: http://bioplex.hms.harvard.edu/

Genes (90):
- BRIX1 (biogenesis of ribosomes BRX1)
- CCDC137 (coiled-coil domain containing 137)
- CENPN (centromere protein N)
- CNBP (CCHC-type zinc finger nucleic acid binding protein)
- DDX10 (DEAD-box helicase 10)
- DDX21 (DExD-box helicase 21)
- DDX24 (DEAD-box helicase 24)
- DDX27 (DEAD-box helicase 27)
- DDX31 (DEAD-box helicase 31)
- DDX56 (DEAD-box helicase 56)
- DHX30 (DExH-box helicase 30)
- DKC1 (dyskerin pseudouridine synthase 1)
- EBNA1BP2 (EBNA1 binding protein 2)
- FCF1 (FCF1 rRNA-processing protein)
- FTSJ3 (FtsJ RNA 2'-O-methyltransferase 3)
- GLYR1 (glyoxylate reductase 1 homolog)
- GNL2 (G protein nucleolar 2)
- GPATCH4 (G-patch domain containing 4 (gene/pseudogene))
- GTPBP4 (GTP binding protein 4)
- GZF1 (GDNF inducible zinc finger protein 1)
- H1-2 (H1.2 linker histone, cluster member)
- H1-6 (H1.6 linker histone, cluster member)
- HP1BP3 (heterochromatin protein 1 binding protein 3)
- IMP4 (IMP U3 small nucleolar ribonucleoprotein 4)
- LLPH (LLP homolog, long-term synaptic facilitation factor)
- LYAR (Ly1 antibody reactive)
- MAK16 (MAK16 homolog)
- MYBBP1A (MYB binding protein 1a)
- NIP7 (nucleolar pre-rRNA processing protein NIP7)
- NLE1 (notchless homolog 1)
- NMNAT1 (nicotinamide nucleotide adenylyltransferase 1)
- NOP2 (NOP2 nucleolar protein)
- NSA2 (NSA2 ribosome biogenesis factor)
- NSD2 (nuclear receptor binding SET domain protein 2)
- NSUN4 (NOP2/Sun RNA methyltransferase 4)
- PAK1IP1 (PAK1 interacting protein 1)
- PPAN-P2RY11 (PPAN-P2RY11 readthrough)
- PRDM15 (PR/SET domain 15)
- PRKRA (protein activator of interferon induced protein kinase EIF2AK2)
- PUM3 (pumilio RNA binding family member 3)
- RBM28 (RNA binding motif protein 28)
- RBM34 (RNA binding motif protein 34)
- REXO4 (RNA exonuclease 4)
- RPF1 (ribosome production factor 1 homolog)
- RPF2 (ribosome production factor 2 homolog)
- RPL10A (ribosomal protein L10a)
- RPL12 (ribosomal protein L12)
- RPL13 (ribosomal protein L13)
- RPL14 (ribosomal protein L14)
- RPL18 (ribosomal protein L18)
- RPL18A (ribosomal protein L18a)
- RPL26 (ribosomal protein L26)
- RPL26L1 (ribosomal protein L26 like 1)
- RPL27 (ribosomal protein L27)
- RPL28 (ribosomal protein L28)
- RPL3 (ribosomal protein L3)
- RPL32 (ribosomal protein L32)
- RPL36 (ribosomal protein L36)
- RPL37A (ribosomal protein L37a)
- RPL4 (ribosomal protein L4)
- RPL5 (ribosomal protein L5)
- RPL7A (ribosomal protein L7a)
- RPL7L1 (ribosomal protein L7 like 1)
- RPLP0 (ribosomal protein lateral stalk subunit P0)
- RPS13 (ribosomal protein S13)
- RPS3A (ribosomal protein S3A)
- RPS8 (ribosomal protein S8)
- RPS9 (ribosomal protein S9)
- RRP8 (ribosomal RNA processing 8)
- RSL24D1 (ribosomal L24 domain containing 1)
- SMARCA5 (SNF2 related chromatin remodeling ATPase 5)
- STAU1 (staufen double-stranded RNA binding protein 1)
- SURF6 (surfeit 6)
- TAF1A (TATA-box binding protein associated factor, RNA polymerase I subunit A)
- TENT4B (terminal nucleotidyltransferase 4B)
- TTF1 (transcription termination factor 1)
- ZC3H10 (zinc finger CCCH-type containing 10)
- ZC3HAV1 (zinc finger CCCH-type containing, antiviral 1)
- ZFP62 (ZFP62 zinc finger protein)
- ZNF142 (zinc finger protein 142)
- ZNF184 (zinc finger protein 184)
- ZNF189 (zinc finger protein 189)
- ZNF22 (zinc finger protein 22)
- ZNF354A (zinc finger protein 354A)
- ZNF512 (zinc finger protein 512)
- ZNF574 (zinc finger protein 574)
- ZNF668 (zinc finger protein 668)
- ZNF70 (zinc finger protein 70)
- ZNF771 (zinc finger protein 771)
- ZSCAN25 (zinc finger and SCAN domain containing 25)
